# hyperglycemia

Organism: Rattus norvegicus
Source: Rat Genome Database, Mammalian Phenotype annotations

abnormally high concentration of glucose in the blood; generally refers to a pathological state

Genes whose perturbation gives this phenotype (2):
- Ptpn22 (protein tyrosine phosphatase, non-receptor type 22): PMID:25505293
- Wfs1 (wolframin ER transmembrane glycoprotein): PMID:28860598

Identifier: MP:0001559
Synonyms: high blood glucose levels; hyperglycaemia; Increased Blood Glucose Level
Parent terms: is a increased circulating glucose level
